Organism: Homo sapiens
Source: Harmonizome dataset CCLE Cell Line Gene Expression Profiles
Set type: cell line
Association: gene-cell line associations by differential expression of gene across cell lines
Measurement: gene expression by microarray

High expression (417):
DNAH17, RNASE7, GPR107, SLC2A6, SDC4, TMEM132A, SLC27A4, LRCH3, ARSD, GALNT12, ARL14, PPP2R5B, C1QTNF1, LOC339874, ABCC10, SLC9A8, SLC22A13, CLUHP3, PIGP, RNF207, DLG1, SPTBN1, DTX2, TAPBP, CDCP1,
SPTAN1, HLCS, XDH, TNFAIP2, PLEKHG3, CSF2, CLSTN1, TOR1B, SLC28A3, PRSS22, NEU1, ELOVL1, SIN3B, LCN2, MAN2B2, DOLK, ULBP2, CWH43, GLB1, GARIN5A, EXT2, IRAK2, SLC24A2, MST1R, SPINT1,
IL36G, IL6, TMEM187, IQGAP1, AADAC, HBEGF, MAST4, TMBIM1, PHKG2, B4GALT1, ZMIZ2, MAN1B1, SLC38A7, ZBTB43, TOR1A, SEZ6L2, SLC71A2, SLC37A2, CHPF, ITPR3, CCL20, PPP4R1L, PLXNA3, PSEN1, APLP2,
PANX1, RGL3, TPRA1, LOC100506431, SLC35E1, TICAM1, INPP5E, TMEM138, TLR5, MORC3, H1-6, LCAT, ASAP2, TUT7, ST14, TMEM181, IGF2R, CD82, ADRB2, ICAM1, WFDC2, TMEM87B, LRRN1, SBNO2, RHCG,
GANAB, CMTM6, LOC100505912, TJP2, ADAMTS9, CHPF2, LAMB3, MACF1, PGLYRP4, ST20, CASK, IKBKE, GARIN1A, MIGA2, LAMP1, IL36B, CLDN12, ATP2C1, LAMC2, SURF4, ERP44, MOGS, VWA1, CXCL3, ENTREP1,
PLXNA1, ZC3H12C, ARL6IP5, H2BC21, NOD2, CYMP, C3, AP5B1, HYAL3, SERINC3, H6PD, ANKRD10, MANBA, TMEM51-AS1, ALG2, FBXL8, SLC8B1, SUSD6, B3GNT3, TACSTD2, CHST6, URGCP, LAMP2, CCNL1, FAM131A,
TMEM217, COL4A6, AIG1, TRAF1, ASB6, SLC33A1, MIR23AHG, LDLR, SNX19, CYB561A3, PIEZO1, APBA3, TMEM51, PLK3, HGSNAT, TMEM115, TMEM41A, UXS1, SNPH, BRD2, RFT1, MYD88, COL4A5, SPTLC1, NAGK,
COL22A1, UBD, SPRR1A, KCTD13, IP6K2, FGD6, FKBP15, FAM219A, SLC25A25, TNFRSF10A, SLC49A4, TPCN1, CYBA, PLA2G4C, UTP14C, TRADD, ATG9B, RHBDF2, GALT, AGRN, STIMATE, CRYGS, LRRC8E, LIPG, ERCC6L2,
RETSAT, MFSD8, SH2D3A, CNOT12, LOC388692, RNF149, NCK1, UBAP2, CD58, SLC31A2, CREB3, RNF13, LSMEM1, CCDC9B, TMEM87A, FUT3, KIFC2, ABCA7, SLC46A1, INHBA, DDR1, LEMD2, DPP9, SERPINB7, NEAT1,
SUMF1, STRA6, RMDN3, SRPX2, ATG14, ALS2CL, UGGT2, CXCL5, GOLGA1, ALG3, APMAP, DSG2, ATG2A, SLC35G2, PLAU, CC2D1B, CELSR1, TMPRSS11E, SLC31A1, ECE1, AP5Z1, SPG7, GZMB, SPRR2A, SZT2,
FBXL18, ZDHHC5, CXCL1, MAP1LC3A, SEC22A, ABCA12, COX6B2, PP12719, LOC554206, PRICKLE3, IRF6, PLPP6, HM13, TMEM184A, CLN5, TRAF2, SERPINB4, MPZL1, IL37, TMEM63B, FLNB, PNPLA6, CLSTN3, CLDN1, METTL25B,
WFDC10B, VPS18, ENPP5, ANAPC2, WFDC3, RELB, PTAFR, PSAP, KLHL25, SND1-IT1, LOC100506459, GOLGB1, PTPRF, MRGPRX3, SPRR1B, GOLGA2, ATF6, VPS8, OFD1, LOC541472, LOC100129550, SLC9A7, PLAT, CLN8, TM2D2,
SCAP, PLEKHG5, UBAP1, HES4, PLP2, BIRC3, CCNL2, DHRS7B, AVIL, ADGRE5, YIPF3, NIPA1, TGFBR2, COXFA4L3, TMEM259, ABCA2, LRPAP1, PLEC, ERO1A, KLHL21, TSC1, SDR16C5, CXCL2, PICK1, EIF4G1,
GLG1, ZC3H12A, SLC35A2, LMAN2L, GTF3C1, TMEM185B, TEP1, RHBDL2, CELSR3, GPR108, SMAD3, NECTIN4, BRWD1, HIVEP2, STOML1, SEMA4F, PCDH1, GPR87, CXCL8, DOLPP1, PIGO, TRIP11, ITSN2, FLJ23867, ATG9A,
CCL28, CCDC93, CTSA, ARHGEF4, CAHM, ECHDC2, ZNF319, MMP14, F11R, SKIL, TMEM86A, MMP12, PLAUR, ITGA2, MKNK1, PTPDC1, ZNF12, PIGG, IL4R, GARIN1B, SEC16A, GCKR, AMMECR1L, CDH1, EMC3,
LIF, TNRC6A, TMEM184B, AHSA2P, STIM1, GJB2, ZNF69, PJVK, ZNF621, RPS6KA2, PARP12, CD276, IDUA, CCL7, TAP2, SH3KBP1, PDGFB, SDF4, IL23A, OLR1, TTC13, POMT2, NPHS1, MMP9, FAN1,
LMTK2, RAB11FIP1, ZFYVE27, ZDHHC11, SLC41A1, OSBPL2, GPR153, SAV1, CDC14B, ANKRD33, BCL9L, CLCN2, ADGRA3, TMEM127, PRKCSH, RASEF, MPZL2

Low expression (848):
MRPS15, TXN2, OR1G1, TMEM174, CALML3, UQCR10, LGR5, MAPK4, C1QBP, RPL10L, METTL26, CUTC, KIRREL3-AS3, ATP5MC2, MC5R, TENT5D, NKX2-2, SLC35F1, GLT1D1, SOX3, HDDC2, CCDC54, KIR2DS4, PRDX3, MYOC,
RNF215, DLG2, FAM204A, MRPS34, RIBC1, NPY, COQ3, MEAF6, FAM131B, NME8, FER1L5, CFAP298, CST8, ATP5PF, PTGIS, SGSM1, EARS2, EIF3I, DAO, FSTL4, CD300LB, RASGEF1B, PLA2G2F, KRTAP17-1, CHRM2,
PEF1, CCDC34, CCDC28A, RWDD1, COPS3, BBIP1, EGFLAM-AS2, LOC286114, PRDM15, GABPA, PART1, ZBTB21, SLC23A1, ISCU, SLC6A16, FAM76A, OR1F1, COQ7, AGO1, ARID5B, XTBD1, PRSS21, NDUFAF4, NHP2, SHE,
KPLCE, MTG1, RAMP3, ADGRA1, NDUFB10, MRPL39, ACSM5, PTGES3, PFDN5, EIF3K, HNRNPA1, UTP11, TRUB1, MYL11, KCNV1, CD79A, CASKIN1, CLRN1-AS1, ASCL3, STPG3, ADAMTS9-AS2, MLST8, ART4, ATP5F1A, F2,
SPARCL1, TMEM168, ZNF395, SIGLEC11, KLK15, LYRM1, CPXCR1, RABEP1, MC2R, LOC283914, LOC100506379, IFNL2, INTS4P1, ITPRID1, LYRM4, SLC25A3, ACTN2, PFKL, CCNY, RPL3, P2RY6, PRAP1, LOC100507194, TRAF7, HCFC1R1,
TBC1D26, NSMCE4A, GAD2, TACR3, DUT, IFNE, MRPL28, CNOT7, POLR1G, ADSL, PEX5L, GHITM, TOMM22, LYZL6, SLC2A4, APOB, ZC3H7A, SNRNP25, HLA-DQB2, MASP1, HPCA, NACA2, DMAC2, GPR52, UQCRC2,
LIG3, DECR2, UBE3D, PDCD4, CBY2, C10orf90, VENTXP1, RSL24D1, DEFB129, ADPRS, ECHS1, MIR99AHG, KDM1A, TRPC7, POU6F1, HSPB6, UBE2I, ELP2, MAB21L2, MRPL12, PHB2, SRSF10, GABRG2, TEDC2, KHDRBS1,
RASL11A, CEP20, UBE2NL, PPP3R2, PSMB2, GATD3, FHL3, PAIP2, SEZ6L, FGF16, ACOT6, ADAM20, COPS4, METTL9, CD1B, OMG, NECTIN3-AS1, PIK3CD-AS1, CRYGB, TSPO2, NUBP2, PXMP2, WFDC8, SNED1, DENND10P1,
THOC6, H1-4, DNAAF5, NOTUM, RPA1, LINC01549, CSN2, NOL7, CHCHD2, SGCA, PLA2G3, ABCB5, NACA, RUVBL2, MMAB, POLR2I, PPP1R8, SRRM1, MDS2, AMER2, CCDC7, MZT2A, DCLRE1A, CMTM1, SRSF9,
ZMYM3, LOC100505841, STYXL2, KRTAP11-1, BTBD6, MYOM1, NAA38, PPP1R16B, GFI1B, HNRNPD, MS4A5, CCNG1, THOC5, AKR7A2, CCL18, KRTAP4-8, SCAMP1, S100Z, ADAD1, PHOX2B, PCNT, CCDC172, HNRNPC, PMEL, RBFA,
FBL, MALRD1, UTP18, CABP5, SDHB, IGHE, UBE2G1, MAPK3, KRTAP13-1, CLDN2, DEFA6, CCDC25, KRTAP9-3, RMI2, KIR2DL4, CST11, DNAAF1, CCT8, ZNF511, TEKTL1, OPRPN, BTNL2, MYL6B, LOC339975, ADGRG5,
YBEY, EXOSC1, NAV2-AS4, MYG1, TET1, NSG1, MED11, RPL30, COXFA4, GPR78, KRT2, NACA4P, NDUFAB1, ZNF385C, HOXD9, POLR1H, METTL22, SLITRK3, METAP2, RORB, GFRA3, TXNL4A, SLC25A1, SCRT1, FGFBP2,
MRPS16, SUGT1P1, FKSG29, CENPH, MS4A1, FBXO7, MRPL13, KLRF1, NUP153, RTN4IP1, TRAV10, SSR4P1, ASIC1, GPC5, SSMEM1, REC114, ZMAT5, PEMT, SLC25A11, C12orf56, EIF2B1, DRG1, CES5A, FSHR, NSL1,
LOC100505685, CIMIP1, PRMT2, GATB, PTTG2, ZDHHC22, LOC157273, PCSK2, MRPS27, IFT38, RBMY2FP, BCKDHA, HINT1, SNRNP40, TERT, PPP1CC, DMBX1, ATP5F1B, RPL38, JCHAIN, GALK1, NFYB, TIMM22, UMODL1-AS1, FARS2,
SNHG29, OPN5, COX7A2, QRSL1, LOC100130111, P2RY10, ACER1, ATP5F1C, MZT2B, ZSWIM2, PRRG3, YARS1, IL5RA, ELOB, PRG4, CACNA1I, DDT, GPATCH3, LAG3, LINC00479, SLX9, GAPDHS, OXGR1, GPN3, WAC,
H1-3, BPNT1, ADCY5, AGBL5, CACNG6, UBE2N, CNPY1, COPG2, MAP4K1, USP30, HDAC2, HAUS1, GMNN, MRPL27, EIF1AY, YEATS4, KRT71, KLHL9, POLR3K, SOD1, CIAO3, MICU1, SFRP1, ZNF496, YWHAH-AS1,
OR10A3, POLR2K, PDE1A, KALRN, IRF4, GABARAP, LOC283194, TMEM160, CWC27, NDUFAF8, ASF1A, ANAPC11, HSPA9, HTR1E, RPP30, CDK4, CDC123, CD300LG, H2AZ1, IQSEC3, RIMBP2, PSMB6, RPL8, VIPR2, F13A1,
SEC14L5, RPS19BP1, RRP1B, FOLR1, RPF2, NOPCHAP1, TRAV12-3, MRM3, LSM6, UBXN8, EPHA6, AQP4-AS1, LOC643355, EXOSC9, RNGTT, LOC284294, TNP1, BANF2, RPL13A, MSRB1, THRA, H2AP, CASC2, NPRL3, HCG22,
CD248, AMD1, TBPL1, CPN2, FBXL21P, MKRN7P, NPAP1, RACK1, TEX22, UBA2, NDUFA5, FCGR2B, ATP5ME, DENR, LOC145845, PAK1IP1, C2CD2, TYMS, MRPL22, MYL4, LSM2, M1AP, COX7B, STH, MATR3,
H4C3, CCP110, CD3G, CSDC2, SNF8, PSMB3, TMPO, SPATA8, MTO1, RAD21, BLOC1S2, CUEDC2, COL2A1, ASB8, PSMD10, TTBK1, NAA15, TMEM106C, CHCHD1, TEX56P, SEPTIN12, OOEP, ARL3, MRPL9, MRPL45,
NPFFR2, C18ORF21, AAA1, CCDC3, CFAP100, EBF3, FNDC5, DONSON, CNTNAP4, TRIAP1, SRP72, GART, KRT76, LIAT1, CAMKK1, IGHD, H3-3B, SYT4, SNX2, PCYT1B, CDC40, ARL6IP4, MIF, ODAD4, MRPL58,
C8orf74, MRPS23, LSM10, NDUFA3, LYRM2, OR2B3, COX5B, CPN1, TDP2, LARS1, SLC27A5, ADAMTS5, MRPS7, AR, ZNF581, RPS23, LY86, GP2, MASP2, APOM, TMEM14B, HSCB, PTPN7, MCMBP, COX4I2,
LGALS14, GON7, RBM12, WDR38, TAF3, DNAH6, SUMO4, CXXC5, ZNF660, DSCAM-AS1, GSPT1, C1orf21, ABT1, TFF3, GZMH, LOC100505564, RNF2, NUDT6, IVNS1ABP, SNX3, SAE1, NDUFA2, PCDHB4, MYBL2, SF3A3,
CYB5R5, DPCD, ZNF213, GLRX5, LSM14A, TSLIG1, ALYREF, ITK, FOXN1, USP16, INTS12, FTSJ3, C11orf87, ADCY10, LINC00158, ARL5A, SNRNP27, PTP4A1, XCR1, MKKS, URI1, HIGD2A, GUSBP1, SVBP, HSF2,
SNRPD2, UQCRB, MEFV, NUBP1, DLX6, LRTOMT, DNAJC8, LINC00466, RPL23, SRP9, EDAR, PLEKHS1, GPI, LINC00851, KLRB1, ERG, DLK1, RNF41, ISM2, BCLAF1, GRPEL2, EEF2K, KCNMB1, DNAJC28, LOC221122,
DEK, SCGB1D2, DNAJA3, DGCR5, NONO, NTSR2, U2AF1, MIS18A, TNFRSF13C, TMEM186, SOX11, HNRNPH3, SMIM12, OR1A1, NT5M, ZIM2, KRTAP1-5, BNIP3, PRPF31, AKAP5, DSCAML1, TEKT2, STXBP4, RHNO1, UQCRQ,
STMN1, LELP1, OAZ1, HIPK4, CCDC43, HLA-DOA, KATNAL2, CES3, GEMIN7, CHRDL2, MMP26, DCLK2, RLN3, TSR3, TMEM256, SHF, RANBP1, KCNC1, CRIPT, ARHGDIG, ERCC1, COX10, GPIHBP1, DIP2A, COA3,
HLA-F-AS1, MAP7D3, ACBD5, MRPL42, COX7A2L, MAGOHB, CCNC, CHL1, OR1C1, KRT83, FOXS1, SLC18A1, KRT14, PRR3, PWRN2, TMEFF2, SULT2A1, CACNG2, NUP88, CDC42, PMF1, PCNA, DNAH11, PPM1D, COIL,
KCNE4, PATZ1, CCDC160, C2CD3, MRAP, GPA33, PRIM1, LRRC31, THUMPD1, HADH, KCNE3, HAO2, SMIM8, HPYR1, GLRX3, REV3L, FGF5, SHLD1, METAP1, KIR2DL1, ESPNL, KCTD15, TAAR2, REG1CP, SNU13,
OR10A5, LOC284023, RANBP9, STMP1, SUB1, OR8G2P, CCDC61, CLDN19, BORCS5, H2BC13, LRRC55, GABRA3, COX15, KLK13, SPG21, TRDMT1, LOC100128840, ONECUT1, CCDC117, CISD3, LOC100505498, BCL6B, PDXP, RARS2, ZFHX4,
OTOS, SPC25, UBE2D2, SMNDC1, MPV17L, SLIT1, ATXN10, EIF3E, COG7, HTATSF1, CHRM5, GSK3A, MOCS2, GTF2A1, ABRAXAS2, MTFR1L, INSL5, GZMM, LINC00477, NDUFB8, GPS2, SLC18A2, DTNBP1, KIF11, DMRTC2,
CCDC39, FH, SLX4, ZNF232, USF1, RPL11, SNRPC, CCDC8, GCFC2, SAXO6, DDX46, C17orf58, ARSF, C8orf33, HNRNPA0, PPA2, CARHSP1, GPR45, CDX4, CDCA8, FAM169BP, VGLL2, SPDL1, MEF2C, DCN,
HDHD5, TRAP1, PARD6G, CYP2B6, TIMM50, COL14A1, EEF1E1, GAS8-AS1, KCNJ4, SAXO1, ATP23, BTF3, KLK14, TMEM266, PECAM1, HNRNPR, MCUR1, CMAHP, ZNF184, EDNRB, NDUFA12, GUCA1A, KBTBD4, CCNA1, BCL2L13,
SEMA6D, NUDC, HSPBP1, TBCE, ELP5, CASC15, NTS, GJA10, TFAP2B, NOVA1, SMARCE1, TVP23A, COMMD9, SYN3, SNRPF, NIPSNAP2, KCNK4, THRAP3, FGF14-IT1, MRPL16, PCP4, RPL4, CPA3

Gene list: PANC0213
